Organism: Homo sapiens
Source: miEAA, NPInter precursor

microRNAs (1):
- hsa-mir-320a

microRNA set: ZNF680
